Organism: Homo sapiens
Source: Harmonizome dataset JASPAR Predicted Human Transcription Factor Targets 2025
Set type: transcription factor
Association: target gene-transcription factor associations predicted using known transcription factor binding site motifs
Measurement: association by computational motif search

Genes (2500):
ZNF430, H4C15, H3C7, H2AC11, OR11H4, PPP4R4, FAM25G, NLRP4, PMPCB, CD163L1, H2BC4, OR2T5, USP14, KLRD1, CHRM2, TRAPPC8, MIER3, TAX1BP1, FANCG, CP, CENPS-CORT, OR6C1, OR4F17, IDS, PMEL,
OR1B1, ZIM3, BPNT1, GID8, RPP14, HTD2, TLCD3B, SULT1E1, SPATA12, OR1L8, PCNX1, TVP23C-CDRT4, MRPL15, PSMD8, NPIPB9, IGSF6, OR2K2, TRIM64, DEFB108B, SELENOP, COL10A1, LILRB1, NT5C1B-RDH14, NXPE2, AKAP17A,
SLC44A5, FMO4, SLC39A10, A2M, XRCC5, SLC7A8, SH3BP5, ASB14, IFIT3, SMG8, SNX31, MYOM1, GTF2E2, CYLC2, HRH4, ACTN4, DRC8, TRIM43B, NLRP11, LRP12, FZD9, SLC9A1, MAGEA9, MUC7, PCDHGA5,
LRIT3, OR2L5, LRRC31, OSTN, S100PBP, TASL, WFDC11, DEFB113, PYDC2, DYTN, PRPS1L1, KRTAP25-1, OR5H6, AKR1C1, ATAT1, VEGFD, NEUROD6, CPAMD8, PLN, DRD3, HMGCL, GYPE, OR5K2, DEFB112, ARHGEF18,
TPSB2, G3BP2, MAP1LC3C, BABAM1, SLC52A1, ST3GAL4, TMEM191C, PRPF3, ARL9, TMEM39B, DAZAP2, BCL2L14, TPD52L2, SLC35G6, OTOR, SOCS2, C3AR1, IFIT1, ECSIT, ADGRE5, OR4C5, KCNH8, ASMT, SYNPO2L, EYS,
USP26, CFAP68, DOC2A, FKBP4, MPHOSPH9, COL5A2, PSMC2, LIPC, CTSV, FBXO27, ECT2L, LRRC28, TTC23, PSMA7, OPN3, DMRTA1, SLITRK6, OR6C76, SYTL5, CDH11, CCDC172, SLC38A1, ZNF546, EIF2S3B, SERPINE3,
RBAK-RBAKDN, CDSN, GPHN, PIK3R4, FRRS1, IBA57, OR4S2, ARHGEF33, RAB43, OR5B12, COPS2, HMOX2, CD84, ITLN1, ASB11, TNFSF13B, CRYBA1, TMSB10, PCDHA6, RPS9, ZNF561, OR5M3, PTPRA, TRIP4, PCLAF,
OR11H7, TARP, H2BC11, HLA-DQB2, POLR1B, ARHGEF6, PHF24, EIF1AY, PCDHB4, VN1R1, MAPRE2, ANXA10, HECTD2, OR4C6, WDCP, OCIAD1, PCDHA10, RRP1B, DHRS9, CD163, TRAPPC3L, NEUROD2, BCL11B, CFAP73, CDC14A,
HOOK2, MIURF, KLRC3, OR8J2, REP15, SRP54, SPINK6, EID1, IL33R, EIF3C, MAGOHB, ABHD13, TIGIT, SERPINA3, OR2G6, ANO3, CD200R1, CLCA4, AMELX, LDLRAD4, LRRN3, OR8D1, FAM117B, ABCB11, OR51L1,
OR5AK2, H2AC25, OR5H1, AS3MT, SRR, DYNC2H1, KRTAP24-1, MSR1, RPS26, CRYM, SERPINI2, AGXT2, TAS2R42, KRTAP19-6, CEP97, OR13F1, UBE2NL, CTSC, ABCB1, NME5, NFATC4, OPN1MW3, SERF1A, SERF1B, NSRP1,
MRPL47, NDUFB5, MMP12, TMPRSS11D, TMEM217, TMEM217B, BAAT, ZPBP, STK31, OR5H15, TXK, GCNA, AOC2, GNAI1, TMEM40, PSMA6, MMP1, TOMM40, RRAS2, PRR20E, YEATS2, EI24, SPINT2, RAB3GAP1, CCDC18,
AGR2, MEIOB, NPIPB12, FKBPL, MYADML2, SLC35C1, SMIM30, ERICH5, AAR2, SMIM31, TAL2, METTL2A, OR10C1, IL31RA, TRIM68, PLEKHM2, OR4K17, OR8G5, LRRTM4, GOLGA1, BRSK1, FBF1, NPIPB11, PPRC1, MPG,
SMPX, APOBEC3F, GUK1, SCGB2A1, CTAGE15, OR11A1, MAGIX, DEFB107B, CTAGE8, CEMIP2, RPL41, FLG2, AP5S1, ZNF623, SPAG4, IFNB1, LEUTX, GARS1, COQ10A, SCHIP1, CLCN1, EPCAM, EFCAB9, ESS2, ARHGAP11B,
TTPAL, APOL5, EFCAB11, TDP1, HYAL4, SEMA6A, PRKDC, MCM4, CDCA4, CLPSL2, MRRF, MED13, OR1L1, AMPD1, FFAR2, GJA9, CNOT6, ITIH2, PDE4DIP, CLEC1A, PIF1, MTDH, TRAF1, EIF5AL1, P2RY12,
ARHGAP11A-SCG5, NMUR2, HLA-DQA2, SPNS1, ARF6, TM4SF20, REXO5, PLCB1, EXTL3, ANXA2, OR5C1, HLA-G, ZNF706, OR4D9, EFCAB13, PLPP6, OIT3, OR4Q2, YY2, MBD3L5, PCDHGA12, MARCHF2, CUTC, GRN, TRMU,
MST1R, CPA2, OLR1, KRTAP20-3, KASH5, SCNN1D, RPL38, LPO, RGS18, CCNY, ZNF275, EIF4B, CCDC54, MAGEA8, AIFM2, SLC35F6, CENPA, MLPH, ARHGAP8, OTOGL, SOCS4, OR8U1, GPR34, SLC46A1, TSPAN32,
DEFB131B, TGIF2LX, TGIF2LY, RHBDD1, GORAB, MICA, OR4C11, MRPS35, CCDC200, CORO7-PAM16, SPATA31C1, ABCB5, TNFSF15, IL4, RBPMS, COX6B1, ZNF726, RPGRIP1, KCTD18, RBM46, CRYAB, OR2L2, TNRC6B, PRAMEF26, MRPS17,
MAGEB1, KIR3DL3, TRIM51, FPGT-TNNI3K, TAS2R10, TBC1D32, TSACC, ARHGEF9, FKBP1B, GLE1, NPIPB3, NPIPB4, MTMR9, ATAD1, IFITM2, GALNTL5, SPRR2E, IL18R1, SYT17, AKNA, UTP20, COL4A6, COL4A5, PMP2, BRIP1,
BTN1A1, ZNF577, MROH9, OR5T2, TAS2R13, PNPLA7, RBBP6, UTP15, PMS2, TINAGL1, INSIG2, TCEAL7, F13B, PCDHA5, OR5P2, PRDM9, TMEM207, NDEL1, PPP1R15A, MYH8, ZMYND11, PGCKA1, LMNTD1, SLCO1B3-SLCO1B7, OR2A25,
CCDC150, RAB11A, TAFA1, TAAR1, LIG4, MTRFR, PRDM7, AKAP14, DSPP, THBS2, VIT, ZNF286A, MPZ, CTNNB1, OR4F29, OR4F21, OR4F16, MYCN, DHX37, OR1E1, ANKRD44, SLC5A7, OR5M8, RIMBP2, MYRFL,
ZNF507, WWP2, RASGRP3, H2BC26, EPYC, ABLIM1, VN1R2, LPCAT3, CWF19L2, COMMD3, LRRC70, MNDA, CASS4, OR8A1, ZNF502, GSTO1, NPIPB6, MS4A12, PARPBP, NUP37, RNF138, GALNT15, MALRD1, HMSD, ATP6V1G3,
PALLD, COL6A5, FOXN3, TRIM43, MIX23, SNRNP200, PTP4A1, BTLA, BUB1B-PAK6, TOR1AIP1, ADAM7, TTC39C, FAM13B, SEC24C, OR5K3, FBN2, RAG2, TMOD4, PGLYRP2, CYP7A1, CFI, NOSTRIN, CFH, CC2D2B, OR5H14,
SCN8A, PRH2, KLRF1, RASSF3, KCNRG, PPARGC1A, THEMIS, SSB, RNF43, TRPC6, CHGA, ST18, HSD17B13, BAHCC1, ATP6V0D2, MYO6, ROS1, LZTS1, POTEF, SLC39A8, MED12, RFLNB, BLNK, OMD, CARHSP1,
ADAM28, PRR23D2, TAS2R8, OR4P4, OR6Y1, KANSL1, ERICH2, TAB2, PCDHA8, KCTD3, SPIC, OR1E2, CRB1, TBC1D22B, KRTAP19-3, GLIPR1, OR6K6, ASB4, FGF12, ZNF420, CAVIN4, NUGGC, NOX3, LRRC53, ARL13A,
KCTD4, DCLRE1A, NHLRC2, OR2A12, PFKFB1, SLC9C2, IQCE, NIPSNAP3B, SLC38A3, JCHAIN, KCNJ9, WASL-DT, TARDBP, OR8B4, SLC2A3, MUC20, SULT1C4, SAMD9, OR2B6, EFHD1, DKK2, BTBD16, GTF3C6, NYX, F2RL1,
ZNF843, CDC42SE1, UBOX5, TRIM39-RPP21, ZNF586, PLCD4, CORT, TAF5, CD4, ACY1, STX19, RMND5B, MAGEB16, ERVV-2, TAGLN3, MEPCE, MAVS, TIRAP, LGMN, CLASRP, LIMK1, RPS21, MS4A3, TCEAL2, SAGE1,
ADAM18, UTP11, RD3L, RPGRIP1L, NOL11, NEIL2, CASQ2, IFNA1, ZNF66, UBE2I, OR52N4, LDHC, TMLHE, BCAP29, IL32, ZNF213, CLEC4C, TRIM59, DNAJB6, PWWP3A, SLC11A1, GPR142, KLHL40, ZNF761, METTL2B,
GPR171, TGM7, FBXO40, NAPSA, IL10RA, DUS2, TRIM58, KRTAP21-3, CYP2C8, MBLAC1, TSPO, ANKRD46, EPB41L1, CYLC1, LRIF1, ECD, ITIH1, MPP3, KCNMB3, KMO, RPS6KA6, CCM2, CLDN10, GCNT1, MSANTD5,
OR10A2, CRTAM, H2AC4, SPATA31H1, RERG, ALDH3A2, RAB21, KHDC1L, PP2D1, MYH14, FMNL1, NBPF3, HSD17B2, ZNG1E, AMHR2, GTF2H4, OR5K1, CFHR5, MTO1, CGAS, DEPP1, CTSB, IL22RA2, SPDYE8, KRT20,
GPRC5C, UST, PSEN2, ACE2, DDX19A, PCYOX1, CCDC28A, OSCP1, FAM177A1, PLSCR2, CSTA, CREB3L1, C1GALT1C1, ZNF460, SHOC1, PAFAH1B1, CGNL1, OR56B1, TRIM2, GRPEL2, GPR19, ADCK1, HNMT, AGR3, RSPH9,
OR2H1, OR7C2, ANKRD6, COA6, ERLIN2, FIP1L1, MYCT1, CDRT4, MYL1, KIR2DS4, GLT6D1, GALP, TSPAN3, XTBD1, DYM, GNG10, LEMD3, SNX11, PLA2G4C, KLHL38, TRDN, GLIS3, SLC35A1, RDH8, SGK3,
TMEM202, AASDHPPT, ZNF292, KLHL36, CATIP, PDK2, SEPSECS, CDH15, LIPM, RAB33B, SNAPIN, OR52E4, OR2W3, RPS16, CLEC2D, FSD2, LETMD1, KCTD20, PXT1, MRPL37, BTN3A1, OR51I2, PABPC3, TIPARP, GABRA1,
CD53, FYRD1, ZNF451, OR4C13, DAPK1, LDHA, CDYL, RAB5A, EFHB, SSX5, IFNL1, NBPF8, GPR15, TTC1, SPDL1, MS4A1, EXOSC3, GJA1, FAM3C, PCDHGB1, SPANXA2, MRAP, ZRANB2, ATCAY, SEC14L3,
KPNA5, CYB5R2, PAK4, MPV17, ZNF93, ZBTB3, MX1, SPATA31A3, PRAMEF14, ZNF700, ZNF354A, COQ5, ING3, PCDHGA9, PLAC1, NSUN7, TYRP1, OR2D3, ZBTB10, UNC45A, ALDH1L2, WASHC4, CLK4, TMPRSS4, BIVM-ERCC5,
BIVM, POGLUT2, ARRDC3, CATSPER2, FZD2, STEAP1, ABCA10, NDUFA6, SPTA1, C1QBP, SERTM2, CFLAR, FBXO8, OR10A6, TMEM209, SMIM18, FOXF2, DNAJC12, OR13A1, DCAF15, SCNN1B, OR52A5, OR51D1, KNSTRN, PFKM,
NXPE1, CDK8, NPIPB13, DEFB109B, CWC15, GLRA3, CTSK, TTK, HTR4, RNF13, SGCA, MS4A18, LRRFIP2, PTPN22, RPL10L, WDR41, NCMAP, PTDSS1, ZCRB1, ZNF90, LDHB, RNF7, MAP3K19, MLANA, SMIM19,
TUNAR, HSD3B2, BCL2A1, GNL3, MAP2K5-DT, GTF2H2, CDH18, NCOA7, SKAP2, PTPRU, NOBOX, OCEL1, PCDHA1, E2F4, RPL11, GPX2, CCDC60, GSDMC, WNT16, GPR65, AUH, UHMK1, RUNX2, SMPDL3B, TMEM236,
SLC25A44, TNFSF8, MGP, CSN1S1, ENC1, KRCC1, IDO2, TLR10, NANOS3, FUNDC1, NFKB2, HSPA5, VNN2, DCAF13, SH3BGRL, SPRR4, HTR3E, HELQ, MRPS18C, SULT1B1, LDLR, CFHR4, ZP2, TERB2, OR9H1,
KCNJ13, NAPEPLD, IGFL4, NUP42, ATP5MG, ATP6V0A1, HOXC5, HVCN1, ATP1B2, CMKLR1, CCDC107, ANKRD37, PPIAL4E, PCDHB8, TRAF5, SMR3A, DMAC1, RFTN2, MUL1, SRARP, TTLL13, MAGEB10, SLC10A2, PDHA2, POTEB3,
PFDN1, DGKH, TP63, CDC42SE2, GPR85, EGF, GFRAL, HTN1, STYXL2, KLHL20, TBC1D23, TIMELESS, ATP11C, FBXO22, SFRP4, DEFB134, KRTAP20-2, FRK, KHDRBS2, SLC7A9, MED20, SCAND1, SCAND3, FLYWCH1, IL9R,
SLC18A1, ALG13, BMPR1A, CABCOCO1, INSL5, ZSWIM2, ZNF75A, ARHGEF10, OR2T12, OR2C3, SIKE1, KIR3DL1, DSCAM, UBE2E1, ZNF578, ECM1, TM2D3, TMEM31, POLG2, IFNA2, PODXL, WDR3, UGT2B10, TNIP3, OR14L1,
STAMBPL1, OR6C65, ANGPTL3, BTN2A2, CLEC2L, AIMP2, MPV17L, PCDHA13, MEP1A, CACNG1, CAPNS2, TRMT11, JCAD, L2HGDH, DMAC2L, UBC, AP1S1, ZGRF1, SMIM36, ABRACL, TMEM198, HAUS1, ATP5F1A, ZNF687, GAP43,
PFKP, HDAC6, CCDC169-SOHLH2, MSANTD3, RUNDC3B, ARHGEF2, SLC7A13, GOLGA7, BFAR, PARN, AICDA, PNLIPRP3, SUPT20HL1, PPP3R1, OR52K2, CENPO, SCPPPQ1, CUL4B, RPS27, ZNF486, MAGEB18, PCGF6, TRAK2, IGFLR1, SMCO3,
CDK12, LINC02610, RAB40A, CLSTN3, NUBPL, ERBIN, KIAA0408, ZFAND2B, SLC35F3, OR5D16, ARHGAP15, NIPAL3, LZIC, NMNAT1, SPATA6L, LARP7, LY6S-AS1, HOXB5, MYF6, DYNC1I1, TLR1, MRPS27, ISOC1, FAM216A, ZSCAN25,
FABP1, AGAP4, MARVELD1, OR4C12, DYNAP, COL19A1, PKHD1, MNS1, PDE1A, MPZL3, TSR2, IZUMO3, THSD1, TENT2, GPR21, PELI2, SLAMF7, UGT1A1, SPATA31F3, NSG1, ZKSCAN1, FOXR1, MEF2C, ABCE1, PLEKHA5,
FRMD7, DNAJC16, BCAS4, MRLN, CLEC2A, GBP6, TLCD5, ZSCAN32, NLRP2, WDPCP, TXLNB, EBLN2, TMIGD1, MAP9, PTCHD4, PCDHB9, IL17F, CRLF2, TRPS1, GALNTL6, ZNF557, MBD3L3, ZNF138, TANGO6, SLC35A2,
F9, FKBP7, ZNF33A, PNLIP, MMADHC, PTHLH, SOD3, HGD, PRPSAP2, S100A9, PRMT9, OR51A7, OR2AJ1, PIGB, ASB15, SMLR1, LGSN, SLCO1B1, OR2T1, H1-3, RNF114, CYP4A22, TUSC3, ERP27, RFPL4AL1,
STING1, LIPJ, KRTAP22-2, SLU7, C1QTNF7, REEP3, CEACAM18, DDX17, GADD45A, PTPN2, ZNF85, DEFB128, RO60, GSTM1, CTNNBL1, MINAR2, TPT1, IL6, LDB2, FDX1, CCNJ, OR10G7, SDR42E2, FSTL5, SCN9A,
KIR3DL2, KIR2DL3, OR6C74, PRRG1, NPNT, OPRPN, MCF2, MT1B, GUCA1C, EHF, SPATA45, COPG1, OR2M3, CR2, SPINK13, FSHR, TMEM174, PBLD, AP2M1, ISL2, ZNF678, ZACN, OR2I1, H3-7, TSHZ1,
NREP, FBXW10, GUCY2F, ZNF484, KRTAP13-3, BCL7A, OR12D2, NNT, DTX4, PEF1, GAPT, TERB1, NBEAL1, OR1A1, OPRM1, ZWINT, PPIAL4A, OR1J2, OR13D1, ACSL3, NME9, TMEM178A, TM7SF3, SLC26A7, TBC1D7,
PYROXD1, CEP41, OVCH2, GPRC6A, TACC2, PNKD, ADGRF4, MSANTD3-TMEFF1, HEATR1, MPP4, DDX52, DDHD2, KNL1, DCTN5, PALB2, BUB3, EQTN, MRAS, NPEPPS, SLC9A9, NOX1, OR56B4, CTR9, YIPF6, CYP4X1,
PLEKHA1, BRINP3, FGFBP2, MUSK, ROCK2, TRPA1, PCDHB14, FKBP1C, RIC1, KRT222, CCDC39, ZC3H15, HLA-B, CXCR5, PTPRB, PAICS, TMED6, SLC10A4, RNF187, NTS, CRIPT, EVI5, HRNR, BLTP1, APOBEC3C,
IFNK, RAB3C, GRAMD1C, TAAR8, ZNF483, CBLL1, ASF1A, ANTXR2, INPP4A, PATE3, SPMAP1, LRRC52, PPIH, AGBL5, KAT14, OR4L1, GPSM3, CDKN1B, PCDHGA4, TDRD1, CRIPTO3, ARTN, NSF, SSR3, DOK1,
ZNF582, SPX, PDE11A, PDS5B, AHCYL2, DEFB104A, PALMD, KRTAP19-5, EPHX2, PPP2R3A, GTSF1, RAC2, FABP9, CDH17, PIK3CG, SLC30A8, ANO5, SLTM, SSUH2, FAM199X, MTFR1, TSPAN1, ALDH4A1, SLC25A3, NANOGNB,
WFDC1, DYDC2, PLEKHF1, TMEM222, LAP3, PKN1, NDP, PHGDH, NIPSNAP2, MOGAT1, CDC42EP1, CALCOCO2, GABPB2, LCN12, PIGL, TAS2R30, SYNE2, GDF5, PDZD9, SEC24D, TBCEL, LINC02854, CSTPP1, PPP1R42, LHFPL5,
DNAH12, PDP2, ACOT4, SPDYE18, THEM4, PPP2CB, H2AB1, H2AB2, POLE, OR1I1, TAS2R31, PEX14, TMEM120B, PLPPR5, MRPS10, GJA8, ZNF69, RPL21, PMM1, INPPL1, EMCN, CPLX2, COPS5, NFX1, GARIN6,
FBXO9, SERPINE1, FAM240A, KCNN2, TAS2R43, PLSCR4, THOP1, SUMO4, SLC22A8, MORN5, NDUFA8, P3H2, GRID2, DDR1, RNFT1, S100Z, USP13, CREG1, TOMM22, EIF4EBP3, MED30, ZNF492, DIDO1, RASAL2, TMEM214,
SAA2, GRIA2, FUT5, SYNPR, CRYL1, ZNF718, TMPRSS2, TMEM14C, ATP2C1, CRYGA, CDC5L, VPS8, CFAP95, SORBS3, BRS3, ATP6AP2, MTERF4, TAF8, CCND3, NDUFA12, NEFM, TEKT1, CHTOP, COLEC10, PTDSS2,
ATIC, TMEM41A, RPTN, CCT5, ATPSCKMT, AKR1B10, OR5D13, ZSWIM8, CLEC20A, KRTAP10-11, RETREG2, MAP4K4, NCKAP1L, LGALS3BP, CACNB3, OR2A5, B3GNT4, TRIB2, OR11H2, MAT2A, TCEAL9, CFAP91, SLC27A1, TAS2R50, FAM221B,
PCDHGB3, BZW1, CPM, NFILZ, HTATIP2, CSTF3, DDR2, ENO2, PGAP4, CAMSAP3, AXDND1, ZC3H4, SAE1, CTSF, MCCC1, DDI2, NQO2, WDR70, LYZ, UBE2V2, CGN, FLACC1, HERPUD1, ZNF92, POMC,
OR52M1, TXLNA, SEC14L2, COIL, MYH1, CYP27A1, RPS12, KBTBD11, NOPCHAP1, UFC1, RAD51AP2, ST3GAL6, PGAM2, TMPRSS9, PRKAB2, OR6C4, EVI2B, AHNAK, CERCAM, KLRC1, ZNF221, ORM2, GLYCTK, CACHD1, TNFRSF13B,
SCML1, RAB3IP, CNDP2, SLC28A3, FRAT1, CPB2, KLK14, FUNDC2, BOC, FCGBP, KCNH5, SMIM33, TAF1C, SCN3A, SPDYE16, PSMB1, ZFP69, KIF23, ATF7IP2, PGM2, TRIM56, VWC2, RNF26, ITGB4, RPP40,
RAB26, FLT3LG, LMCD1, ZNF564, GPATCH1, ANKDD1B, KCNN1, AMPD2, MUC22, SLCO1A2, ALG12, ITGAM, ANKLE1, IGBP1, PEX11G, PHF20L1, HEXD, OR2C1, GPR107, ZFP64, SGK1, EPHX3, ACTG2, MYLK4, CALU,
SPDYE3, GPSM2, H2BC1, H2AC1, AKR1B1, NDUFA9, AKAP3, NAF1, PKIG, ACP3, MAGED1, SPATA21, ZSCAN5C, GIMAP5, MRNIP, OR6F1, PCDHB7, CEP250, BBS12, TAB1, EDN1, CSRP3, UGGT1, LRRTM3, MAML1,
MYH3, ITPRIPL1, CNNM1, RGS5, TICRR, CEPT1, MEAK7, NLN, LCP2, CAPNS1, SCN2B, NKAIN3, CXCR1, M1AP, ARRDC2, AGBL3, OTUD6A, PLK4, SLC2A5, TMCO2, CACNA1C, MAJIN, PRAMEF13, ZDHHC17, OTULIN-DT,
TRMT44, TMC1, BIN2, CD101, RNASE3, B3GNT5, OTUB1, HSD11B1, AEN, MRO, USP6, ODAM, LSM12, DHX16, MYPN, NXF3, TEX14, IGBP1C, ZNF713, SEC23A, STAP2, ATG4C, NR1I3, BASP1, UTS2,
GNAI2, PDE12, GAS2L1, SCIMP, FGD2, ZBTB37, AP1M2, OR2L3, EDARADD, GRPR, ARL14EPL, OR9A4, ORM1, KIRREL3, BRK1, CNOT9, ARSG, PPP6R3, FZR1, PDE6G, DDX53, TLL1, DCAF7, OR10H1, BCS1L,
PCSK2, RHOJ, KLHL32, RPS27A, TAF7L, PNPO, AATF, ZC2HC1B, KLHL12, PRL, BBC3, PIMREG, B3GALT2, PBRM1, NOL9, RYR1, CCAR1, CATSPERG, CYSRT1, DDB2, PRAMEF2, ACSM1, KIAA1328, ZNF143, ACCS,
C1GALT1, MBOAT4, RRAGB, MED9, HACD3, KLHL8, CHRNA2, LRRC19, NIBAN2, SPANXB1, OR10A4, IL26, CDT1, JAM3, CEP44, PACRG, CD300LF, ZNF517, ITGB5, C4BPA, TAS2R46, ZNF619, SLC22A15, SUCNR1, MEI4,
SLC5A4, SPPL2B, LSM7, CEP55, SMR3B, IFNL2, MOSPD3, NEK2, ZNF705A, OTC, RPGR, CRYGS, MFSD11, UBL7, AGO3, MAGED2, ZNF845, SCGB1D4, VSTM2A, HTR3C, HMGN5, SLC25A46, IFNA6, ZNF225, SSX2,
SSX3, DES, RBL2, PLAAT3, IPO11, DCAF4L1, SNF8, PTX3, VRK1, SCGB1D1, PRB3, STK17B, MAMDC2, COX7B2, PHB1, HTRA4, SLC25A27, CYP39A1, RPS20, MTERF3, GMNC, DPY19L4, PIAS2, KLK12, CIMIP2A,
DOP1A, NBEAL2, GPHB5, PDHX, RBL1, AMY2A, OR6C68, COPS3, CA1, SLC39A13, RBM7, MGST2, LRRC3B, SLC25A4, ATG5, CIMAP3, ADAM20, SLC39A5, CACNG2, TUBGCP4, PARG, MKRN2, OR6C6, PGPEP1L, ABI3BP,
IFT22, POSTN, OR2B2, NMI, KANSL3, FER1L5, CFAP54, H2AC19, CPA4, ZW10, KLRC4-KLRK1, OR1Q1, KAT7, PMS1, HEATR5B, GPATCH11, POLH, GJB1, CIITA, DDX5, IRF2-DT, ATP23, DMD, TOX4, REG4,
CCSER1, SMIM47, GJD3, IL12RB1, SSU72L3, DCUN1D1, GBP5, PCDHA4, CXCL13, FYCO1, GKN2, LMOD2, HLA-DRA, CREB3L3, DAAM2, MCMDC2, PTCRA, MS4A15, SLC25A15, CLCN3, ARSI, EVX1, SERPINB10, TP53I13, RABEPK,
CDK16, CD200, CNTNAP5, ERCC4, CSPP1, TMEM225B, PIGG, ZNF721, NEDD8, NEDD8-MDP1, GMPR2, FBXL7, NPBWR1, OR10A3, UGT2B4, PPFIA4, HLA-E, SPON1, NUB1, ZNF681, XRCC1, RNLS, MRPL39, DMAC2, LRRIQ3,
FPGT, ZNF382, TRIM49B, ANKAR, SSX2B, RBM10, FAM246B, MCCC2, FEM1C, FLG, HOXD11, LYG1, SSR1, MED6, CCL18, N4BP3, BNIPL, FBXO39, RGPD2, ARPC4-TTLL3, TDRD15, DPH2, OAS1, IFNA21, PDGFRL,
E4F1, TEX101, CD83, CDH19, MRPS30, GLYAT, ZNF253, FXN, L3MBTL3, ZNF729, ZNF695, RXFP1, OR14K1, RBM19, METAP2, CLCC1, GASK1B, GNAS, DCK, ATP6V1B2, TSC2, LY86, XAGE5, CFHR1, GNG11,
AHSP, NKAPL, RNF25, PCDHA7, GPM6A, SECISBP2L, ATP1B4, TRIM49C, MYL4, HBS1L, DEFB125, PRRG4, GLOD4, MRM3, HTR2A, PSMD10, CD109, JADE1, OR11H1, VTA1, DPY19L3, ZNF613, ALOX15B, ADAMDEC1, METAP1,
TFG, MYH4, ZNF30, FAM110B, UQCC2, VAMP8, TRIM60, TRIM39, PDE4D, CCSER2, MBTPS2, ACTR3B, ADH7, MYOZ1, CT55, LYVE1, PSMB2, CDC73, ZDHHC13, ANXA13, OR4K13, RIPPLY2, XPOT, SPIRE2, ZNF320,
KLRK1, PTRH2, CRTAP, KRTDAP, ADAT3, SCAMP4, AKR1C4, PSKH1, SLC25A45, TMEM278, SETDB2, SOSTDC1, TMEM192, SLC39A7, SPINT4, MYO16, IFNG, SLC30A5, KDM2B, MAB21L3, KBTBD12, AKR1E2, RBMXL3, MINK1, TCTN1,
H2AP, PEX19, BYSL, TNFAIP6, POU5F1B, H1-7, PAIP2, DEFB127, TCEANC, RHOH, CD37, RSRC2, KNTC1, HELB, MAPK7, GRXCR1, MRPL43, ZNF444, PABPC1L2B, RPAP1, FAM135A, KPNA6, TYW1B, MAT2B, SEC61A1,
TMEM45B, TCERG1, GTF3C1, ZNF800, SCCPDH, MBIP, CCIN, SEPTIN8, BAX, ETDC, MORC1, TGIF2, CNIH4, MECR, RPL28, KRTAP5-7, ZNF543, KLHL6, KIR2DS2, OR51E2, OR51C1, KCNA4, SLC15A5, CCDC179, RPS3,
SPINK9, SAMD8, SCYGR10, PGGT1B, SCGB2A2, SLC45A2, FLRT3, ANO6, EFCAB5, H3C13, COL3A1, GPR22, SPC25, POLI, OR6C70, ZBTB24, ZNF415, LEPROT, RAPGEF4, ZNF705B, PCDHGA11, HSPA2, LIPF, PCDHB10, ENSA,
CMC4, TBC1D8B, GRIA4, OR5V1, PPIB, ADGRD1, HOOK3, BRDT, KIAA0232, TRAPPC4, RPS25, GSE1, SLC25A31, NRSN2, GIPC3, ARHGEF7, PAX5, ZNF79, OVOL3, OR5W2, QTRT2, TMEM165, WARS2, SPAG16, PDCD2,
TRIM49D2, ITPRID2, HIVEP2, KRT10, SNX21, TNNC2, GEN1, SMIM17, LARP1B, POLR2L, CMSS1, CFAP65, CHMP7, BLK, PKD2L2, FBXL22, DDX56, ABCA9, RPP21, SAMD9L, OR2AK2, WSCD1, IVD, OR56A5, RGS1,
NUP155, ANKRD30B, NEIL3, SPRR3, OR6X1, VPS72, ZNF723, VMA21, ANGPTL7, MYT1L, LARS1, KIAA0586, RFX4, CCL3L3, CCL3, CDK1, STEAP2, NUTM2G, SLC13A2, CLNK, CDPF1, SPMAP2L, ARID2, PTPN20, TEDDM1,
CLSTN1, ARMC9, KCMF1, STMND1, PFKFB2, ADHFE1, SOCS5, CD48, SWT1, DEF8, CYP27B1, SKA3, PTGES2, EBLN1, FETUB, TTC3, SMUG1, GATM, AFG2B, SIAE, PRMT6, ANKS4B, STON1-GTF2A1L, MS4A13, INMT,
TBL1XR1, NDUFAF3, RBP7, TNXB, RBMS2, UBR7, GON7, SNTN, EMX2, P2RY1, ZNF581, ZNF580, ZNF429, DHX36, XIRP2, PAPOLG, GABRR3, ASPN, ETDB, ZC3H12D, CTBP2, TBXAS1, PRIMPOL, PIBF1, DHRS7C,
FAR1, BZW2, KRTAP9-6, DTD2, LRRC4C, LGALS1, INSL4, LUZP2, EXOSC9, JPT2, PBOV1, SRSF3, UNC5D, OR2T8, MED21, CALR3, F2RL2, OR5H2, IVL, KRTAP5-2, TLR7, PAMR1, OR9A2, TECTB, ERVV-1,
PCDHGB4, OR2AT4, FOXR2, NEDD9, KLK13, DCUN1D5, XAGE1A, LCA5, CDKN3, FSHB, USPL1, LRRN4CL, PCDH18, PGAP6, GPX5, SPMIP11, OOSP1, GPT2, CALCRL, ABRAXAS1, DBF4B, NDNF, SSU72L6, SLC5A12, GZMM,
DHRS2, OR4C16, IL21, SLC22A9, ZSCAN9, ATP1A4, CLDN20, GDPD4, PPID, OR2AP1, PPP1CC, CAPN13, HTR3A, ZFYVE9, RBM23, MICU3, SLC26A11, OR5T1, CD200R1L, RHOF, IFNA13, STEAP1B, OR4M2B, PTAR1, ZNF610,
CFHR3, WFDC10A, KRTAP7-1, RFC5, ABCA6, SLC30A6, OR10H3, NRM, GNPTAB, ZNF217, HDAC8, ZBTB35, NUDT9, ACADS, TNFRSF19, SPINK5, ZBTB9, FOLR3, CIMAP1C, PDE8B, NFKBIZ, GNAT3, CUL4A, SUPT20H, CLTRN,
GSTA5, GLMN, GANC, HLTF, CFAP97D1, MRPL44, ATF3, ZNF317, PIERCE2, TAAR6, H2BC13, OR3A1, OR4K14, TCTN2, SEMA6D, OR52E5, TBL1Y, PRH1, TAS2R14, NECTIN4, ACTL8, BARD1, HESX1, APPL1, MS4A6E,
MFAP5, PTTG1, KIFC1, LDHD, IFNE, SNCA, PI4K2B, ZNG1B, ARHGEF12, STAP1, HEATR5A, GP5, DCTN6, SCGN, NRF1, KLHDC7B, PLAC8L1, NPM1, ANKRA2, SENP7, LTBP1, SENP5, H1-6, LEPROTL1, WTAP,
DLK2, CCNT2, OR13C8, MITD1, MRPL30, YEATS4, LMOD1, SMC4, IRAG2, KRTAP6-2, FA2H, MARCHF7, HMBS, SEC23B, PRR20G, CYP3A43, SEMA5B, PDAP1, BUD31, OR2T33, HSFX3, OOEP, H1-1, RNF146, MUCL1,
LRRC17, ACOX3, PLGRKT, ZBBX, MSH4, ZBED11, OR1J4, PPP1R9B, GATAD2B, PPT2, COG6, KLHL15, ANGPTL5, UBD, NEXN, MESP2, RPL32, PARP9, LAMP5, CD55, CRISPLD1, MMP27, ZNF302, SCGB2B2, DEFB130A,
MYBPHL, NMS, IAPP, SPMIP4, PRODH2, CCDC77, KDM5A, IQCF3, MYH2, FAM222A, CA7, MUC13, TRPM8, UFL1, AKR1B15, MALSU1, TOM1L1, ZCWPW1, CCDC149, USP20, CHRNA1, NIPSNAP3A, WDR5, TRO, GOLPH3L,
PRCP, PCDHAC2, FAM184A, TLR6, RANBP3L, CLRN3, H2BC18, BCO1, AACS, WDR12, FAM151A, FPR3, LYZL6, ACVR1B, IPO9, CEACAM16, TYR, RLIG1, SRSF8, NOP53, PEX5, DUXA, IER3IP1, STK4, SUDS3,
LINC02268, CNKSR2, TLE6, FAM114A1, TAF7, PKD1L3, IRF1, P2RY13, IFIT2, SFI1, KRTAP3-3, CD3E, CASP7, SLC31A2, HPS3, CCN5, CLEC7A, CASR, POMZP3, RBM4B, TPD52L1, PGBD1, CNN1, GSTM5, IQCF1,
SLAIN1, OR5T3, SGIP1, DTHD1, GUCA1ANB-GUCA1A, PDZD2, TBC1D21, ATF4, TMT1A, MSANTD4, AGMO, ANKRD55, PCDHB6, PCDH15, GARIN2, MYBL2, LIN52, ADO, ACTR10, OR2F1, MAP2K6, KIFAP3, PSMB6, NR2F1, EHD1

Set: MEF2B
myocyte enhancer factor 2B. The product of this gene is a member of the MADS/MEF2 family of DNA binding proteins. The protein is thought to regulate gene expression, including expression of the smooth muscle myosin heavy chain gene. This region undergoes considerable alternative splicing, with transcripts supporting two non-overlapping loci (GeneID 729991 and 100271849) as well as numerous read-through transcripts that span both loci (annotated as GeneID 4207). Several isoforms of this protein are expressed from either this locus or from some of the read-through transcripts annotated on GeneID 4207. [provided by RefSeq, Jan 2014] (NCBI Entrez Gene Database, 100271849)
Link: https://ncbi.nlm.nih.gov/gene/100271849
